# regulation of epidermal cell differentiation

Organism: Homo sapiens
Source: miEAA, miRPathDB GO Biological process mature

microRNAs (7):
hsa-miR-126-3p, hsa-miR-144-5p, hsa-miR-200b-3p, hsa-miR-138-5p, hsa-miR-624-3p, hsa-miR-27a-3p, hsa-miR-31-5p
